Structure: foregut anlage in statu nascendi
Species: Drosophila melanogaster
Database: Alliance of Genome Resources curated wild-type expression
Description: Anlage in statu nascendi of the foregut in a stage 5 embryo that will give rise to the foregut anlage.
Identifier: FBbt:00005423
Synonyms: Asn FoG
Parent terms: is a developing embryonic structure; part of stage 5 embryo; part of anterior ectoderm anlage

Genes expressed here (76):
- grnd (grindelwald): (embryonic stage 4, RNA in situ); (embryonic stage 5, RNA in situ); 1 more
- Alp1 (Alkaline phosphatase 1): (embryonic stage 6, RNA in situ); (embryonic stage 4, RNA in situ); 1 more
- tin (tinman): (embryonic stage 4, RNA in situ); (embryonic stage 6, RNA in situ); 1 more
- fkh (fork head): (embryonic stage 5, RNA in situ); (embryonic stage 4, RNA in situ); 1 more
- drm (drumstick): (embryonic stage 5, RNA in situ); (embryonic stage 4, RNA in situ); 1 more
- pnt (pointed): (embryonic stage 5, RNA in situ); (embryonic stage 6, RNA in situ); 1 more
- Slimp (Seryl-tRNA synthetase-like insect mitochondrial protein): (embryonic stage 5, RNA in situ); (embryonic stage 4, RNA in situ); 1 more
- exd (extradenticle): (embryonic stage 4, RNA in situ); (embryonic stage 6, RNA in situ); 1 more
- croc (crocodile): (embryonic stage 5, RNA in situ); (embryonic stage 6, RNA in situ); 1 more
- bcd (bicoid): (embryonic stage 4, RNA in situ); (embryonic stage 5, RNA in situ); 1 more
- Oatp74D (Organic anion transporting polypeptide 74D): (embryonic stage 4, RNA in situ); (embryonic stage 6, RNA in situ); 1 more
- Best2 (Bestrophin 2): (embryonic stage 4, RNA in situ); (embryonic stage 5, RNA in situ); 1 more
- hb (hunchback): (embryonic stage 5, RNA in situ); (embryonic stage 6, RNA in situ); 1 more
- Vdup1 (Vitamin D[[3]] up-regulated protein 1): (embryonic stage 6, RNA in situ); (embryonic stage 4, RNA in situ); 1 more
- for (foraging): (embryonic stage 5, RNA in situ); (embryonic stage 6, RNA in situ); 1 more
- Alh (Alhambra): (embryonic stage 6, RNA in situ); (embryonic stage 4, RNA in situ); 1 more
- Sec61beta (Sec61 beta subunit): (embryonic stage 6, RNA in situ); (embryonic stage 4, RNA in situ); 1 more
- ab (abrupt): (embryonic stage 5, RNA in situ); (embryonic stage 4, RNA in situ); 1 more
- so (sine oculis): (embryonic stage 5, RNA in situ); (embryonic stage 6, RNA in situ); 1 more
- CG14427 (uncharacterized protein): (embryonic stage 5, RNA in situ); (embryonic stage 4, RNA in situ); 1 more
- fd19B (forkhead domain 19B): (embryonic stage 4, RNA in situ); (embryonic stage 5, RNA in situ); 1 more
- ImpE2 (Ecdysone-inducible gene E2): (embryonic stage 5, RNA in situ); (embryonic stage 4, RNA in situ); 1 more
- Btk (Bruton tyrosine kinase): (embryonic stage 6, RNA in situ); (embryonic stage 5, RNA in situ); 1 more
- noc (no ocelli): (embryonic stage 5, RNA in situ); (embryonic stage 6, RNA in situ); 1 more
- Etl1 (Etl1): (embryonic stage 4, RNA in situ); (embryonic stage 5, RNA in situ); 1 more
- CG8289 (uncharacterized protein): (embryonic stage 6, RNA in situ); (embryonic stage 4, RNA in situ); 1 more
- CG13653 (uncharacterized protein): (embryonic stage 4, RNA in situ); (embryonic stage 5, RNA in situ); 1 more
- pxb (pxb): (embryonic stage 6, RNA in situ); (embryonic stage 5, RNA in situ); 1 more
- knrl (knirps-like): (embryonic stage 6, RNA in situ); (embryonic stage 5, RNA in situ); 1 more
- Optix (optix): (embryonic stage 4, RNA in situ); (embryonic stage 5, RNA in situ); 1 more
- Mes2 (Mesoderm-expressed 2): (embryonic stage 4, RNA in situ); (embryonic stage 5, RNA in situ); 1 more
- tkv (thickveins): (embryonic stage 5, RNA in situ); (embryonic stage 4, RNA in situ); 1 more
- zen2 (zerknullt-related): (embryonic stage 6, RNA in situ); (embryonic stage 4, RNA in situ); 1 more
- CG10479 (uncharacterized protein): (embryonic stage 4, RNA in situ); (embryonic stage 5, RNA in situ); 1 more
- fd102C (forkhead domain 102C): (embryonic stage 5, RNA in situ); (embryonic stage 4, RNA in situ); 1 more
- CG8788 (uncharacterized protein): (embryonic stage 5, RNA in situ); (embryonic stage 4, RNA in situ); 1 more
- CG8388 (uncharacterized protein): (embryonic stage 4, RNA in situ); (embryonic stage 5, RNA in situ); 1 more
- GXIVsPLA2 (GXIVsPLA2): (embryonic stage 6, RNA in situ); (embryonic stage 4, RNA in situ); 1 more
- rib (ribbon): (embryonic stage 4, RNA in situ); (embryonic stage 5, RNA in situ); 1 more
- toc (toucan): (embryonic stage 6, RNA in situ); (embryonic stage 4, RNA in situ); 1 more
- Ldh (Lactate dehydrogenase): (embryonic stage 5, RNA in situ); (embryonic stage 6, RNA in situ); 1 more
- Blimp-1 (Blimp-1): (embryonic stage 5, RNA in situ); (embryonic stage 6, RNA in situ); 1 more
- Septin5 (Septin 5): (embryonic stage 5, RNA in situ); (embryonic stage 4, RNA in situ); 1 more
- CG12420 (uncharacterized protein): (embryonic stage 4, RNA in situ); (embryonic stage 6, RNA in situ); 1 more
- CG1103 (uncharacterized protein): (embryonic stage 5, RNA in situ); (embryonic stage 6, RNA in situ); 1 more
- sc (scute): (embryonic stage 5, RNA in situ); (embryonic stage 6, RNA in situ); 1 more
- CG31909 (uncharacterized protein): (embryonic stage 4, RNA in situ); (embryonic stage 5, RNA in situ); 1 more
- CG9215 (uncharacterized protein): (embryonic stage 6, RNA in situ); (embryonic stage 4, RNA in situ); 1 more
- grim (grim): (embryonic stage 4, RNA in situ); (embryonic stage 6, RNA in situ); 1 more
- CG43394 (uncharacterized protein): (embryonic stage 6, RNA in situ); (embryonic stage 5, RNA in situ); 1 more
- Doc1 (Dorsocross1): (embryonic stage 6, RNA in situ); (embryonic stage 4, RNA in situ); 1 more
- apt (apontic): (embryonic stage 6, RNA in situ); (embryonic stage 4, RNA in situ); 1 more
- Pka-C3 (Protein kinase, cAMP-dependent, catalytic subunit 3): (embryonic stage 4, RNA in situ); (embryonic stage 5, RNA in situ); 1 more
- CG9514 (uncharacterized protein): (embryonic stage 4, RNA in situ); (embryonic stage 6, RNA in situ); 1 more
- sala (spalt-adjacent): (embryonic stage 5, RNA in situ); (embryonic stage 6, RNA in situ); 1 more
- numb (numb): (embryonic stage 4, RNA in situ); (embryonic stage 5, RNA in situ); 1 more
- odd (odd skipped): (embryonic stage 5, RNA in situ); (embryonic stage 6, RNA in situ); 1 more
- hkb (huckebein): (embryonic stage 5, RNA in situ); (embryonic stage 4, RNA in situ); 1 more
- ry (rosy): (embryonic stage 5, RNA in situ); (embryonic stage 4, RNA in situ); 1 more
- gcm (glial cells missing): (embryonic stage 6, RNA in situ) PMID:28860209; (embryonic stage 6, transcript expression) PMID:28860209
- wg (wingless): (embryonic stage 6, RNA in situ); (embryonic stage 5, RNA in situ); 1 more
- TfIIFalpha (Transcription factor IIFalpha): (embryonic stage 4, RNA in situ); (embryonic stage 5, RNA in situ); 1 more
- Mkp3 (Mitogen-activated protein kinase phosphatase 3): (embryonic stage 4, RNA in situ); (embryonic stage 5, RNA in situ); 1 more
- p130CAS (p130CAS): (embryonic stage 5, RNA in situ); (embryonic stage 4, RNA in situ); 1 more
- trn (tartan): (embryonic stage 5, RNA in situ); (embryonic stage 4, RNA in situ); 1 more
- cnc (cap-n-collar): (embryonic stage 5, RNA in situ); (embryonic stage 6, RNA in situ); 1 more
- Ndae1 (Na[+]-driven anion exchanger 1): (embryonic stage 4, RNA in situ); (embryonic stage 5, RNA in situ); 1 more
- RanGAP (Ran GTPase activating protein): (embryonic stage 5, RNA in situ); (embryonic stage 4, RNA in situ); 1 more
- kni (knirps): (embryonic stage 4, RNA in situ); (embryonic stage 6, RNA in situ); 1 more
- Cad74A (Cadherin 74A): (embryonic stage 6, RNA in situ); (embryonic stage 5, RNA in situ); 1 more
- CG43800 (uncharacterized protein): (embryonic stage 4, RNA in situ); (embryonic stage 5, RNA in situ); 1 more
- mirr (mirror): (embryonic stage 6, RNA in situ); (embryonic stage 5, RNA in situ); 1 more
- CG1663 (uncharacterized protein): (embryonic stage 5, RNA in situ); (embryonic stage 6, RNA in situ); 1 more
- Adgf-A (Adenosine deaminase-related growth factor A): (embryonic stage 4, RNA in situ); (embryonic stage 6, RNA in situ); 1 more
- CG8654 (uncharacterized protein): (embryonic stage 4, RNA in situ); (embryonic stage 5, RNA in situ); 1 more
- Myc (Myc): (embryonic stage 5, RNA in situ); (embryonic stage 4, RNA in situ); 1 more
